Organism: Drosophila melanogaster
Source: FlyEnrichr library GO Biological Process GeneRIF Predicted zscore
Set type: genes predicted for the term from their co-expression with genes already linked to it

Genes (92):
- 18w (18 wheeler)
- Acn (Acinus)
- Act5C (Actin 5C)
- alpha-Cat (alpha Catenin)
- ato (atonal)
- B-H1 (BarH1)
- B-H2 (BarH2)
- bou (boudin)
- bowl (brother of odd with entrails limited)
- br (broad)
- Cad99C (Cadherin 99C)
- Cbp80 (cap binding protein 80)
- Cep135 (Centrosomal protein 135kDa)
- Chro (Chromator)
- ci (cubitus interruptus)
- Cirl (Calcium-independent receptor for alpha-latrotoxin)
- crb (crumbs)
- CtBP (C-terminal Binding Protein)
- Delta (delta)
- Dlish (Dachs ligand with SH3s)
- Dll (Distal-less)
- dlp (dally-like)
- Doc2 (Dorsocross2)
- drl (derailed)
- ds (dachsous)
- ec (echinus)
- ed (echinoid)
- Egfr (Epidermal growth factor receptor)
- egg (eggless)
- emc (extra macrochaetae)
- en (engrailed)
- Eogt (EGF-domain O-GlcNAc transferase)
- esn (espinas)
- exd (extradenticle)
- eya (eyes absent)
- Fas3 (Fasciclin 3)
- fj (four-jointed)
- fng (fringe)
- ft (fat)
- fz (frizzled)
- fz2 (frizzled 2)
- gammaTub23C (gamma-Tubulin at 23C)
- GILT1 (Gamma-interferon-inducible lysosomal thiol reductase 1)
- Gli (Gliotactin)
- glo (glorund)
- grh (grainy head)
- gukh (GUK-holder)
- hbs (hibris)
- Hel25E (Helicase at 25E)
- heph (hephaestus)
- HnRNP-K (Heterogeneous nuclear ribonucleoprotein K)
- ihog (interference hedgehog)
- Inx2 (Innexin 2)
- Inx3 (Innexin 3)
- kkv (krotzkopf verkehrt)
- Lac (Lachesin)
- mav (maverick)
- mth (methuselah)
- N (Notch)
- nkd (naked cuticle)
- noc (no ocelli)
- Nrx-IV (Neurexin IV)
- numb (numb)
- ogre (optic ganglion reduced)
- pk (prickle)
- PlexB (Plexin B)
- Psi (P-element somatic inhibitor)
- ptc (patched)
- pzg (putzig)
- rols (rolling pebbles)
- rst (roughest)
- rump (rumpelstiltskin)
- sano (serrano)
- sas (stranded at second)
- sdk (sidekick)
- Sema2b (Semaphorin 2b)
- shg (shotgun)
- sinu (sinuous)
- smo (smoothened)
- snRNP-U1-70K (small ribonucleoprotein particle U1 subunit 70K)
- so (sine oculis)
- stan (starry night)
- tkv (thickveins)
- tld (tolloid)
- Tollo (tollo)
- trn (tartan)
- uif (uninflatable)
- Utx (Utx histone demethylase)
- vari (varicose)
- wg (wingless)
- wls (wntless)
- Wnt5 (Wnt oncogene analog 5)

Gene set: regulation of photoreceptor cell differentiation (GO:0046532)
